Organism: Homo sapiens
Source: miEAA, NPInter mature

microRNAs (5):
- hsa-miR-103a-2-5p
- hsa-miR-424-5p
- hsa-miR-106a-3p
- hsa-miR-151a-3p
- hsa-miR-138-2-3p

microRNA set: RP11-263K19.4
